abnormality of the skull
Homo sapiens, Harmonizome dataset GWASdb SNP-Phenotype Associations

An abnormality of the skull, the bony framework of the head which is comprised of eight cranial and fourteen facial bones. (Human Phenotype Ontology, HP_0000929)

Link: http://jjwanglab.org/gwasdb/gwasdb2/gwasdb2/go_trait/HP:0000929
Set type: phenotype
Association: gene-phenotype associations by manual GWAS curation
Measurement: genetic association by data aggregation from genome-wide association and other genetic association studies

Genes (381):
HLA-DRA, IL23R, STAT4, TSBP1, LPP, ATG16L1, NOTCH4, TNXB, BLTP1, OTUD3, ATXN2, ITGAM, HLA-DPA1, ERBB3, BAG6, TAP2, MCCD1, CARINH, HLA-F-AS1, EHMT2, CLEC16A, HLA-DMB, C2, NAA25, CD58,
NKX2-3, ETS1, CTSH, HLA-DQA2, HLA-DQB2, HLA-DRB4, IL13, EVI5, TAGAP, ZGPAT, CFB, TRAF1, TNFRSF1A, TNFSF14, AHI1, TNPO3, LACC1, BTNL2, PUS10, TNIP1, HLA-DQA1, TNFAIP3, GSDMB, CEP43, MST1,
MMEL1, BACH2, GLIS3, ANKRD55, CD86, SIRPG, IL2RA, HLA-DMA, CCR6, CD69, IFIH1, PRKD2, CYP24A1, METTL1, CDSN, PSORS1C1, POU5F1, CTLA4, SP140, CBLB, STAT3, PTPN2, TNFSF15, TCF19, SLC30A7,
KIF1B, BANK1, RNF5, BRD2, NCOA5, SPRED2, PPT2, CDKAL1, ZMIZ1, STAT2, LOC100506459, ITLN1, JAZF1, ATXN2L, INAVA, AGAP2, HORMAD2, SBNO2, DHX16, ICOSLG, AGER, CD247, TIMMDC1, MALT1, IGF2,
CD6, PHRF1, ZNF767P, MAPK1, DKKL1, SKAP2, ICOS, RNASEL, HLA-DPB1, PXK, PLEK, PVT1, ARHGAP31, CD40, SPATA2, MERTK, CD226, CLECL1, MPV17L2, C6orf15, ADAD1, CIMAP1B, IL7R, UBASH3A, BATF,
SLC15A2, PCSK5, CTNNA3, MLANA, LOC100506047, ZFP90, SLC44A4, IL17REL, MACIR, FAM107A, HLA-F, RPS6KB1, KCNMA1, ZBTB46, MANBA, SOX5, PRRC2A, HSPA1L, WHR1, MGAT5, EPS15L1, SKIC2, HCG22, PRKRA, HACE1,
SPEF2, LOC100294145, NELFE, SAE1, AK5, SUMF1, MSH5, TMEM39A, MPHOSPH9, MYNN, SNHG28, CLSTN2, SYK, KIF21B, ARHGEF10, PVR, VAV2, GPC5, ZNF433, GRB10, TRIM31, KANK1, MUCL3, LEKR1, PDZRN4,
NDFIP1, CSMD1, ASAP1, LINC01551, DNAJB11, RAPGEF5, RPL5, RELN, RREB1, FCRL3, NRXN1, MOG, PLCL2, EGFL6, TRIM2, ALPK2, CHST12, C1GALT1, NLRP11, CARMIL1, SLC24A3, TIAM1, TOGARAM2, TLL1, YWHAG,
MET, AXDND1, OPCML, TG, KPNB1, NCKAP5, IL12A, LOC100506023, GPR75-ASB3, SAMD12, POPDC3, VTI1A, POU2F3, FHIT, DDX39B, IMMP2L, HSDL1, ETV6, CDH18, PCDH7, DYSF, DIPK1A, ELMO1, ERBB4, PHACTR2,
HS6ST3, TRIM10, HDAC9, SDCBP2, NXN, TBC1D4, CLDN14, RNF213, PARD3B, TNKS, SMAD3, EFNA5, APBB1IP, MCTP2, CNDP2, GRM7, DGKQ, DPPA2, PKIA, HEMK1, RBMS3, MAML3, CCHCR1, GATC, CYFIP1,
NKAIN2, ALDH1A2, EVA1A, HSD17B2, CD300A, ZNF423, NSD1, CASK, COL27A1, SLIT3, NPHS2, DENND1A, ERG, TGFBR3, LRRC4C, PSORS1C2, ANKRD26P3, GRIK1, NRG1, GALNT17, CTNND2, STX8, E2F5, MAGEB10, TNP2,
RBFOX1, TRAPPC9, LOC388210, ST6GALNAC3, CACNA2D1, CPVL, MUC22, PTCHD1-AS, CPE, KSR2, ARHGEF12, CADM2, MUC21, SYN3, ZBTB20, CRACD, CPNE4, AACS, RIN2, BABAM2, ARHGEF3, TRIM26, ASB3, APOM, DNAAF4,
A2ML1, PLXNA2, CNTN6, ROBO2, OSBP2, IL6, NCF4, EPHA6, SFSWAP, LOC158435, RPS6KA1, ARHGAP17, PPP3CA, ZFP69, IL7, RAB3B, HNRNPLL, RRP1B, ALK, ARMC9, GFI1, AGBL1, KDM4C, TSPAN16, IRAK2,
GRIK4, GIMAP1-GIMAP5, DSCAML1, NOL10, TENM4, CENPM, AGPAT1, CHODL, RSPO2, NPAS3, C1QB, SUSD3, DOCK2, SORBS2, CADPS2, FBXO32, USP8, HPGDS, DNM3, LRRK1, UNC5B, PTGER3, CTNNA2, ICAM3, PDZD2,
CDH11, TTYH2, IL12RB2, HAPLN1, COL25A1, PAK5, TAFA1, MXD1, HDGFL3, DIAPH1, CYB5B, LOC440600, KLRB1, DSCAM, STK39, TSPAN9, APOL3, MRC2, SLC24A4, ZNF618, ULK4, RHPN2, THRB, FRMD4A, LOC100506274,
OXR1, N4BP1, CCDC81, EXT2, FSTL4, APP
